# increased level of GTP-bound protein

Organism: Schizosaccharomyces pombe
Source: PomBase single-locus phenotype annotations

A cell phenotype in which the amount of GTP-bound protein measured in the cell is higher than normal when the cell is in the vegetative growth phase of the life cycle. Total protein or a specific protein may be affected.

Genes whose perturbation gives this phenotype (1):
- rgf2 (RhoGEF for Rho1 Rgf2): rgf2+ (wild_type, Overexpression, microscopy) PMID:19189958

Identifier: FYPO:0007911
Parent terms: is a increased protein level during vegetative growth
